# Increased Microglial Cell Activation MP:0020448

Organism: Mus musculus
Source: Enrichr library MGI Mammalian Phenotype Level 4 2024
Set type: genes associated with a phenotype
Resource: http://www.informatics.jax.org/

Genes (14):
Adcyap1, Cln3, Cyp4v3, Matr3, Npc1, Nr1h2, Pcare, Prcd, Prph2, Ptpn6, Rsph9, Ss18l1, Susd4, Tnfaip3
